Organism: Homo sapiens
Source: Harmonizome dataset HMDB Metabolites of Enzymes
Set type: metabolite
Association: protein-metabolite associations by manual literature curation
Measurement: association by literature curation

Genes (34):
MOGAT2 APOE DGAT1 LIPC APOA4 CD36 SLC27A1 LIPF PNPLA4 CPT2 APOB PNLIPRP2 MOGAT1 P4HB PNLIPRP1 LIPE CES1 PLB1 CETP MGLL APOC3 MTTP LIPA APOA5 LIPG
PNPLA3 DGAT2 PNLIP APOA1 CPT1A LPL CPT1B MOGAT3 CEL

Gene list: TG(24:1(15Z)/20:5(5Z,8Z,11Z,14Z,17Z)/22:5(4Z,7Z,10Z,13Z,16Z))
Link: http://www.hmdb.ca/metabolites/HMDB52341
